Synaptic term: regulation of synaptic vesicle fusion to presynaptic active zone membrane
Species: Homo sapiens
Database: SynGO expert annotations, shown on human orthologs
Identifier: GO:0031630
Parent terms: under synaptic vesicle fusion to presynaptic active zone membrane

Genes annotated directly (5):
- RAB3A (RAB3A, member RAS oncogene family): (Cultured neurons, Genetic transformation, Electrophysiology) PMID 9194562
- CPLX3 (complexin 3): (Intact tissue, Genetic transformation, Electron Microscopy, Whole-cell patch clamp) PMID 27239031
- CPLX1 (complexin 1): (Cultured neurons, Genetic transformation, Whole-cell patch clamp) PMID 11163241
- CPLX2 (complexin 2): (Cultured neurons, Genetic transformation, Whole-cell patch clamp) PMID 11163241
- VAMP1 (vesicle associated membrane protein 1): (Intact tissue, Genetic transformation, Antibody, Electrophysiology) PMID 21282288
